# GSX2 (GS homeobox 2)

Organism: Homo sapiens
Source: ChEA3 tissue library, lung
Content: genes co-expressed with the factor in samples of this tissue

Co-expressed genes (300):
GHRH, UGT2A2, RP11-618I10.1, RP11-718L23.1, CTD-2134P3.2, MAGEB1, RETNLB, SRSF1P1, KLHL1, CLSTN2, NXPH1, ZIC3, AKAIN1, LGALS14, ATP6V0CP2, CLVS2, RP11-419C19.1, MAGEC1, TMEM207, LINGO2, KCNMB2, AMBN, PRL, RP11-306K13.1, RP11-655G22.2,
VN1R11P, TAGLN3, NPPB, SLC13A3, MAPK4, KRT33B, ASIC2, TRBV23OR9-2, KCTD8, CRB2, TGIF2LX, VN1R12P, UGT2A1, IGHVII-44-2, RP11-385J1.3, KCNH5, RAX, PEX5L, CEACAMP7, RP11-22C8.1, PPP1R2P10, MFRP, IMPG1, CEACAMP8, SLC35D3,
KCNA1, TMEM178B, ST8SIA5, IGHVIV-44-1, MAGEC2, RP11-408A13.2, ST8SIA3, NKAIN2, MC4R, CEACAMP6, ADCY1, ELAVL4, SSX2, SYT4, RP11-593F5.1, DDC, KCTD16, GSK3B, DLX1, RP11-98H4.4, DIO2, RP11-560I19.2, RP1-215K18.4, PLCB4, CNTNAP4,
SLC45A2, VENTXP5, SV2B, MAP1B, OXTR, DLX5, ADGRL3, IGHV3-47, POU3F2, TRIM36, GEMIN8P3, SYT1, CSMD3, NLGN1, KRT32, CCKBR, RP11-361A21.3, RP11-10I6.2, GPRC5B, TLL1, SCGB1D2, CEACAMP11, RNF182, PES1P1, IGHVII-40-1,
GFRA1, ST18, ILDR2, RIT2, MAGEA8, RP3-344J20.3, EPHA7, C1QL3, PPFIA2, RGS7, IGHVII-46-1, GLYATL3, FRMPD4, CCP110, INSM2, ASCL1, DTNA, MINAR1, RPRM, SEH1L, SCN2A, WNK3, RP11-115M14.1, PKIB, STMN2,
MYO3A, DCLK1, SLCO5A1, OR51T1, KBTBD11, OR5K3, PROSER1, RALYL, KCNH8, PKD2L1, DGKB, SPANXN2, TMEM74, LRRN1, TXLNB, OR56A5, VGLL2, PSG3, USP13, RP11-159H10.4, KRTAP10-3, OR52E7P, CNTN5, KCNH7, PLPP4,
BNIP3P10, NTF6A, DACH2, KNOP1P1, NTNG1, ELOBP3, RP11-424I3.1, CTD-3051L14.14, BECN2, CDH12P2, RP11-272M24.2, NATP, COX11P1, AC116050.1, SRIP1, PRPS1P1, MRGPRG, PGAM1P13, WNT2B, RP11-228O6.2, RP11-753E22.3, FAM90A15, MAGEC3, RP11-228G3.1, KRT8P25,
SORCS3, GUSBP8, CTD-3233P19.7, ERICH5, RP11-122C5.2, NFYAP1, FAM149B1P1, HHIPL1, INA, CPNE6, XXBAC-BPGBPG24O18.1, OR10Z1, KRTAP9-4, RP11-267N12.2, RP11-78F17.3, RP11-115P21.1, STXBP5L, SLC25A1P4, FOXN3P1, SPATA31A1, RP11-683L23.6, GBE1, RP11-478B11.2, ONECUT2, LRRC34P2,
AC003958.1, KRT41P, EMX1, VN2R10P, MATN2, CTC-360J11.7, OR9K2, ZNF877P, SOCS2P2, KLHL13, PTF1A, CAMK2N2, NTF6G, SOCS5P1, TRBV21OR9-2, NMS, GRIK5, RPEP6, AC068042.1, SERTM1, MOS, RPL17P45, AC005588.2, GRIP1, OR10J9P,
RP11-293G6__B.8, HEPACAM2, VDAC1P13, RP11-1379J22.7, OR13Z3P, MESTP2, MROH4P, CFHR4, AKR1B1P6, CSRNP3, TMEM151A, HMGB1P38, LNX1, CBX5, PATE1, ZBED1P1, TTBK1, AFM, AC008173.1, ZDHHC2, AP1S2P1, DNAJC6, MARVELD2, SPATA31E3P, RP11-529A4.12,
GARIN5B, DCX, FGF14, PIANP, REXO1L3P, ELAVL3, CH17-38B12.4, RP11-618M23.1, OR1E2, PHB2P1, HPRT1P1, HSPE1P19, SNX18P4, RP13-225O21.5, RP4-771M4.2, RP3-422G23.4, KRT128P, ROBO1, KIF5C, FEM1AP3, FLYWCH1P1, RP11-93M12.1, TBC1D3P1, NETO1, POU6F2,
RP11-111A24.2, TBC1D28, CH507-254M2.4, RAD54L2, CADPS, TRIM51HP, GRIA2, KLHL41, RP1-172B20.6, OR4B1, SCGN, ARSI, PROX1, CH17-128G5.1, IGLV3-32, RP11-810K23.6, RP11-49K24.9, CETN1, USP41P, RP11-93H12.3, CDK18, MYF5, AC118758.1, TULP4, RP11-12N13.1
